lipoxygenase pathway
Sus scrofa, Gene Ontology annotations

The chemical reactions and pathways by which an unsaturated fatty acid (such as arachidonic acid or linolenic acid) is converted to other compounds, and in which the first step is hydroperoxide formation catalyzed by lipoxygenase.

Identifier: GO:0019372
Parent terms: is a fatty acid metabolic process; is a icosanoid metabolic process
Aspect: biological process
Evidence codes: IBA biological aspect of ancestor; IDA direct assay; IEA electronic annotation; ISS sequence or structural similarity

Genes annotated directly (4):
- ALOX15 (arachidonate 15-lipoxygenase): involved in, IDA PMID:8305485; IBA; IEA
- ALOX5 (arachidonate 5-lipoxygenase): involved in, IBA
- GPX1 (glutathione peroxidase 1): involved in, ISS
- GPX4 (glutathione peroxidase 4): involved in, IEA; ISS; IBA

Genes annotated directly: involved in, IBA; IEA (4):
ALOX12, ALOX12B, ALOX15B, ALOXE3
